Phenotype: Geographic tongue
Species: Homo sapiens
Database: Human Phenotype Ontology gene annotations
Description: An anomaly of the tongue characterized by loss (atrophy) of filiform papillae of the tongue, leaving areas of erythema (redness), surrounded by a serpiginous, white, hyperkeratotic border. The name geographic tongue refers to an appearance that is said to be similar to a map.
Identifier: HP:0025252
Synonyms: Annulus migrans; Benign migratory glossitis; Glossitis areata exfoliativa; Lingual erythema migrans; Wandering rash of the tongue
Parent terms: is a Abnormal tongue morphology

Genes with this phenotype in their diseases (2):
- IL36RN (interleukin 36 receptor antagonist): psoriasis 14, pustular (OMIM:614204, 4/16); Generalized pustular psoriasis (ORPHA:247353, frequent)
- AP1S3 (adaptor related protein complex 1 subunit sigma 3): Generalized pustular psoriasis (ORPHA:247353, frequent)
